Compound: CLOMIPHENE CITRATE
Species: Homo sapiens
Database: DGIdb

Targets (4):
- CP (ceruloplasmin): NCI
- ESR1 (estrogen receptor 1): modulator; ChEMBL, TTD
- PTH (parathyroid hormone): NCI
- LIF (LIF interleukin 6 family cytokine): NCI
